Organism: Homo sapiens
Source: Harmonizome dataset DisGeNET Gene-Disease Associations
Set type: disease
Association: gene-disease associations curated from genetic association studies
Measurement: genetic association by data aggregation from genome-wide association and other genetic association studies

Genes (113):
- AHSA1 (activator of HSP90 ATPase activity 1)
- AIMP2 (aminoacyl tRNA synthetase complex interacting multifunctional protein 2)
- ALB (albumin)
- ALPI (alkaline phosphatase, intestinal)
- ALPP (alkaline phosphatase, placental)
- ARID1A (AT-rich interaction domain 1A)
- ATF2 (activating transcription factor 2)
- BAP1 (BRCA1 associated deubiquitinase 1)
- BCL2 (BCL2 apoptosis regulator)
- BECN1 (beclin 1)
- BRAF (B-Raf proto-oncogene, serine/threonine kinase)
- CD163 (CD163 molecule)
- CD274 (CD274 molecule)
- CD47 (CD47 molecule)
- CDKN1B (cyclin dependent kinase inhibitor 1B)
- CDO1 (cysteine dioxygenase type 1)
- CEACAM5 (CEA cell adhesion molecule 5)
- CIB1 (calcium and integrin binding 1)
- CKS1B (CDC28 protein kinase regulatory subunit 1B)
- CRK (CRK proto-oncogene, adaptor protein)
- CRYL1 (crystallin lambda 1)
- CTNNB1 (catenin beta 1)
- DAPK1 (death associated protein kinase 1)
- DCTN6 (dynactin subunit 6)
- DEPP1 (DEPP autophagy regulator 1)
- DMBT1 (deleted in malignant brain tumors 1)
- EBAG9 (estrogen receptor binding site associated antigen 9)
- EGF (epidermal growth factor)
- EGFR (epidermal growth factor receptor)
- ERBB2 (erb-b2 receptor tyrosine kinase 2)
- ERBB3 (erb-b2 receptor tyrosine kinase 3)
- ERBB4 (erb-b2 receptor tyrosine kinase 4)
- EZH2 (enhancer of zeste 2 polycomb repressive complex 2 subunit)
- FABP5 (fatty acid binding protein 5)
- FBN2 (fibrillin 2)
- FGFR2 (fibroblast growth factor receptor 2)
- FOXC2 (forkhead box C2)
- FOXJ2 (forkhead box J2)
- FOXO3 (forkhead box O3)
- FOXP1 (forkhead box P1)
- FOXP3 (forkhead box P3)
- GLUD1 (glutamate dehydrogenase 1)
- GNAS (GNAS complex locus)
- GNB3 (G protein subunit beta 3)
- GOPC (golgi associated PDZ and coiled-coil motif containing)
- GPBAR1 (G protein-coupled bile acid receptor 1)
- GPRC5A (G protein-coupled receptor class C group 5 member A)
- GRAP2 (GRB2 related adaptor protein 2)
- GSTP1 (glutathione S-transferase pi 1)
- H6PD (hexose-6-phosphate dehydrogenase/glucose 1-dehydrogenase)
- HMGA2 (high mobility group AT-hook 2)
- HRAS (HRas proto-oncogene, GTPase)
- IAPP (islet amyloid polypeptide)
- ICAM1 (intercellular adhesion molecule 1)
- IDH1 (isocitrate dehydrogenase (NADP(+)) 1)
- IDH2 (isocitrate dehydrogenase (NADP(+)) 2)
- IFI27 (interferon alpha inducible protein 27)
- IL10 (interleukin 10)
- IL6 (interleukin 6)
- KMT2C (lysine methyltransferase 2C)
- KRAS (KRas proto-oncogene, GTPase)
- L1CAM (L1 cell adhesion molecule)
- LAMC2 (laminin subunit gamma 2)
- LGALS3 (galectin 3)
- MAGT1 (magnesium transporter 1)
- MAPK1 (mitogen-activated protein kinase 1)
- MAPK14 (mitogen-activated protein kinase 14)
- MCL1 (MCL1 apoptosis regulator, BCL2 family member)
- MED15 (mediator complex subunit 15)
- MEN1 (menin 1)
- MSI2 (musashi RNA binding protein 2)
- MSLN (mesothelin)
- MST1 (macrophage stimulating 1)
- NEUROG1 (neurogenin 1)
- NOS2 (nitric oxide synthase 2)
- PBRM1 (polybromo 1)
- PDCD1 (programmed cell death 1)
- PEG3 (paternally expressed 3)
- PIK3CA (phosphatidylinositol-4,5-bisphosphate 3-kinase catalytic subunit alpha)
- POLDIP2 (DNA polymerase delta interacting protein 2)
- PRKACA (protein kinase cAMP-activated catalytic subunit alpha)
- PRKACB (protein kinase cAMP-activated catalytic subunit beta)
- PSMD9 (proteasome 26S subunit, non-ATPase 9)
- PTEN (phosphatase and tensin homolog)
- PTGS2 (prostaglandin-endoperoxide synthase 2)
- RARRES1 (retinoic acid receptor responder 1)
- RASSF1 (Ras association domain family member 1)
- RNF19A (ring finger protein 19A, RBR E3 ubiquitin protein ligase)
- RNF43 (ring finger protein 43)
- ROBO2 (roundabout guidance receptor 2)
- ROS1 (ROS proto-oncogene 1, receptor tyrosine kinase)
- SKP2 (S-phase kinase associated protein 2)
- SLC5A5 (solute carrier family 5 member 5)
- SMAD4 (SMAD family member 4)
- SMUG1 (single-strand-selective monofunctional uracil-DNA glycosylase 1)
- SOX4 (SRY-box transcription factor 4)
- STMN1 (stathmin 1)
- TGFBR2 (transforming growth factor beta receptor 2)
- THY1 (Thy-1 cell surface antigen)
- TICAM2 (TIR domain containing adaptor molecule 2)
- TMED7 (transmembrane p24 trafficking protein 7)
- TMED7-TICAM2 (TMED7-TICAM2 readthrough)
- TP53 (tumor protein p53)
- TP53BP1 (tumor protein p53 binding protein 1)
- TPM1 (tropomyosin 1)
- TWIST1 (twist family bHLH transcription factor 1)
- UGDH (UDP-glucose 6-dehydrogenase)
- VEGFA (vascular endothelial growth factor A)
- VEGFC (vascular endothelial growth factor C)
- VTCN1 (V-set domain containing T cell activation inhibitor 1)
- WNT1 (Wnt family member 1)
- WWOX (WW domain containing oxidoreductase)
- ZNRD2 (zinc ribbon domain containing 2)

Set: Extrahepatic Cholangiocarcinoma
Link: https://www.disgenet.org/browser/0/1/0/C3805278
